Organism: Homo sapiens
Source: Gene Ontology annotations
Aspect: biological process
Evidence codes: IDA direct assay; IEA electronic annotation

Genes annotated directly (2):
- GFRAL (GDNF family receptor alpha like): involved in, IEA
- GDF15 (growth differentiation factor 15): involved in, IDA PMID:31875646; IDA PMID:32694673; IEA

GO term: response to metformin
Any process that results in a change in state or activity of a cell or an organism (in terms of movement, secretion, enzyme production, gene expression, etc.) as a result of a metformin stimulus.
Identifier: GO:1901558
Parent terms: is a response to nitrogen compound
